Transcription factor: ZNF415 (zinc finger protein 415)
Species: Homo sapiens
Database: ChEA3 tissue library, ovary
Content: genes co-expressed with the factor in samples of this tissue

Co-expressed genes (300):
ABCB10P3, AC110299.5, RP11-489M13.1, RASGRP3, LL0XNC01-131B10.2, OR51R1P, OPRK1, TIPE3, CTD-3092A11.3, ZNF480, FAM135B, RP11-510I6.2, RP11-690C23.5, SLFN12L, SETBP1, RNF5P1, OSTCP2, TMEM132D, ZNF718, RP13-93L13.2, IGHV3-42, NDUFB5P1, ZNF836, SMIM8, RPS3AP35,
RP11-438J1.1, SPATA6L, RP11-281O15.2, EVC2, GTF2IP1, RP11-46A10.6, UHRF2P1, AMER3, AP3S2, PHKA1P1, ZNF492, ZMYND12, AF186192.5, CHGB, S100PBP, RP11-154D6.2, PJVK, CSNK1A1, DAQB-331I12.15, KRT18P61, RP11-325E14.2, RP5-916O11.3, RP11-419C19.3, RP11-477L16.2, PRDX3P1,
UBE2L5, PAICSP4, C16orf90, HSPD1P6, RPL7P42, RP11-375N9.2, RPS12P28, ANP32BP3, ADAM5, ATP5F1AP7, CTC-260E6.12, TPH2, RP11-1275J23.3, ATF4P1, ATF4P2, RP11-2H8.4, CTD-2012J19.1, RP11-805F19.4, PHOX2B, TMED10P1, ZNF428, AC097721.1, ZNF883, RP11-624J6.2, SNX25P1,
USP17L7, RPL23AP52, HMGB4, AC107982.4, FAM204BP, RP11-367E12.4, RP5-1092L12.2, RP11-632K21.3, TULP1, SDHCP2, RPL18AP16, P2RY14, RP11-603J24.7, RNASE7, SMPX, PPBP, ATP5MC2P4, SP7, RPS3AP33, CD96, PCDHGB6, RP11-178C3.6, RP11-166B2.1, THEM5, RP11-11M20.2,
RP11-1021N1.1, CAAP1, RP11-687F6.4, RP11-819M15.1, PAX1, HPGDS, ETFBKMT, CTD-2179L22.1, CPQ, TRPV6, MYH3, VDAC1P2, AC009022.1, GUSBP5, SPATA46, BANF2, OR5AP2, HSFY1, ANXA2P2, RPS3P7, OR2D3, RP11-694O4.1, CTAGE9, CHRND, RP11-428O23.1,
RP11-29H23.5, ZNF432, ZNF585A, SLC25A48, HSP90AB7P, SIGLEC16, RP11-351I21.7, ZFP90, RBMS2P1, CTD-2593A12.4, INPP5K, AKAP5, DMRTC1B, RP11-185N2.1, RP11-567M21.3, RP11-651P23.4, RP11-403F21.4, BCLAF1, SPMIP8, RP11-1396O13.2, SPDYA, GLUD1P4, ESYT3, FXNP2, ZNF579,
MTND1P29, RP11-535M15.2, ABHD18, RP11-526D8.11, RP3-437C15.1, VIT, AC073264.10, RP5-1166A24.1, RP11-617J18.1, ZNF20, AS3MT, YBX1P1, AC006026.1, PTGR2, RP11-457K10.2, AKTIP, CPNE9, PACRGL, PTMAP6, RP11-820K3.3, RPS3AP14, RP11-379B18.1, GIPR, PPP1R3C, AC005822.1,
ST13P20, SGF29, CTD-2501B8.1, CTD-2647E9.1, RARS2, RP11-552F3.12, SYT14P1, AFG1L, RNF148, HMGN2P46, SLC16A14P1, NAPEPLD, LA16C-60G3.8, FMO8P, MAP1LC3A, ZNF611, PRORY, RP11-114H24.4, RP11-795H16.2, ZCWPW2, AC002310.17, NEUROD1, ALPK1, PRND, ITGA10,
CABP7, SRRM1P3, FAM90A22, OR7E94P, SDCBPP1, RP11-420H19.2, KLHL38, STAG3L4, TRMT11, RP11-235P11.1, RPL22P11, RP11-81B10.2, VANGL1, RP11-747H12.5, DCAF16, TBC1D28, OR2A2, ATCAY, RP11-271C24.3, HMGB3P27, CCT3, RP11-38O23.4, RAB33B, TRBV5-2, SPMIP5,
OR52A1, RP11-9E13.4, NFKBID, CTD-2207O23.12, ZNF28, CBX3P9, NANOGP1, RP11-266K4.1, GAN, RP11-161H23.10, HIF3A, PIK3IP1, RP11-117N2.2, GPATCH1, NMNAT1P5, CEP76, ACMSD, SLC46A2, MTND5P1, RP11-768G7.1, OPALIN, SERBP1P3, RP11-69M1.4, ST13P3, CADM1,
ZRSR2P1, PCDH12, AC006116.22, ZNF630, CARS1P2, CLEC1A, OR1J1, AC005251.3, MTX2, RDH8, OSBPL9P4, CFAP107, CTA-313A17.3, RP11-484L7.1, HSPE1P10, ALDH1L2, ZNF559-ZNF177, TRBVA, RP11-443I9.1, GOLGA7B, C22orf46P, SIN3A, U2AF1L4, RP11-334E6.2, RP11-142C4.5,
CCDC102B, PKP1, SH3GL1P2, RPL19P18, SLC24A2, ADH7, SHLD1, CTD-2013N17.1, RP11-846F4.6, OR1AA1P, RORB, CCR6, RAB42, AC003045.1, LLPAC-136A2.1, LPAR4, EFTUD2, AC108925.1, GOLGA2P3Y, RGR, BRAFP1, PAXIP1, PKD2L2, PRDM5, ALG14
